Relations of Homo sapiens TBC1D20 in curated interaction databases, through Pathway Commons

TBC1D20 interacts with ADRA1A (IntAct/BioGRID) [PMID 28298427]; APOC2 (BioGRID) [PMID 32296183]; APOC4 (IntAct/BioGRID) [PMID 32296183]; APP (BioGRID) [PMID 21832049]; AQP6 (IntAct/BioGRID) [PMID 32296183]; CD70 (IntAct/BioGRID) [PMID 28514442, 33961781]; DERL1 (BioGRID) [PMID 34079125]; EBP (IntAct/BioGRID) [PMID 32296183]; ELAVL1 (BioGRID) [PMID 19322201]; HLCS (IntAct/BioGRID) [PMID 28514442, 33961781]; OTULINL (BioGRID) [PMID 31056421]; RAB1B (IntAct) [PMID 32227113]; RAB8A (IntAct) [PMID 32227113]; RNF4 (BioGRID) [PMID 29180619]; SEC61B (BioGRID) [PMID 34079125]; ST7 (BioGRID) [PMID 29395067]; STX18 (BioGRID) [PMID 35271311]; TMEM14B (IntAct/BioGRID) [PMID 32296183]; TPST2 (BioGRID) [PMID 33961781].